Compounds and their targets, DGIdb
Organism: Homo sapiens

SAFUSIDENIB: IDH1 (inhibitor; CIViC, GuideToPharmacology)
AGI-5198: IDH1 (inhibitor; CIViC, GuideToPharmacology, JAX-CKB); FLT3 (JAX-CKB)
OLUTASIDENIB: IDH1 (inhibitor; ChEMBL, GuideToPharmacology, JAX-CKB, PharmGKB)
DS-1001B: IDH1 (inhibitor; ChEMBL, JAX-CKB)
BAY1436032: IDH1 (inhibitor; ChEMBL, JAX-CKB)
IDH305: IDH1 (inhibitor; ChEMBL, JAX-CKB, TTD)
TQ05310: IDH2 (JAX-CKB)
AGI-6780: IDH2 (JAX-CKB)
IDH2 MUTANT INHIBITOR TQB3455: IDH2 (JAX-CKB)
IDH2 MUTANT INHIBITOR SH1573: IDH2 (JAX-CKB)
IVOSIDENIB: IDH2 (JAX-CKB); IDH1 (inhibitor; CGI, CIViC, ChEMBL, FDA, GuideToPharmacology, JAX-CKB, OncoKB, PharmGKB, TTD)
VORASIDENIB: IDH2 (inhibitor; CIViC, ChEMBL, GuideToPharmacology, JAX-CKB); IDH1 (inhibitor; CIViC, ChEMBL, GuideToPharmacology, JAX-CKB, TTD)
LY3410738: IDH2 (inhibitor; GuideToPharmacology, JAX-CKB); IDH1 (inhibitor; GuideToPharmacology, JAX-CKB)
NE21650: IDI1 (inhibitor; GuideToPharmacology); FDPS (inhibitor; GuideToPharmacology)
ZINC 00387478: IDO1 (DTC)
2-HYDRAZINYLBENZO[D]THIAZOLE: IDO1 (DTC)
S-(4-CHLOROBENZYL)ISOTHIOUREA HCL: IDO1 (DTC)
4-PHENYLIMIDAZOLE: IDO1 (DTC)
PHENYLHYDRAZINE: IDO1 (DTC); VDR (DTC)
KHK2455: IDO1 (TTD)
Aryl sulphoxide imine derivative 1: IDO1 (TTD)
Cyclohexyl-ethyl-substituted diaza and triaza-tricyclic compound 1: IDO1 (TTD)
Five-membered heteroaromatic compound 2: IDO1 (TTD)
Imidazoleisoindoles derivative 2: IDO1 (TTD)
Monoaryl-1,2-diamine derivative 1: IDO1 (TTD)
Monoaryl-1,2-diamine derivative 4: IDO1 (TTD)
PMID29473428-Compound-17: IDO1 (TTD)
Pyridine derivative 1: IDO1 (TTD)
Pyridino tricyclic compound 1: IDO1 (TTD)
Sulfamic acid ester derivative 1: IDO1 (TTD)
Sulfamoylamide derivative 1: IDO1 (TTD)
Sulfonamide derivative 8: IDO1 (TTD)
Thieno[2,3-c]pyridine derivative 1: IDO1 (TTD)
NLG8189: IDO1 (TTD)
INDOXIMOD PRODRUG NLG802: IDO1 (TTD)
Acyl piperidine derivative 1: IDO1 (TTD)
Benzimidazole and imadazopyridine carboximidamide compound 1: IDO1 (TTD)
Benzimidazole and imadazopyridine carboximidamide compound 2: IDO1 (TTD)
Biphenyl derivative 2: IDO1 (TTD)
Carbamide derivative 13: IDO1 (TTD)
